inner CP in (rostral) midinferior temporal cortex (area 36)
Homo sapiens, Harmonizome dataset Allen Brain Atlas Prenatal Human Brain Tissue Gene Expression Profiles

Set type: tissue
Association: gene-tissue associations by differential expression of gene across tissues
Measurement: gene expression by microarray

High expression (736):
DCSTAMP, ADRB3, FOXB1, EXD3, OR4C15, H4C16, PLEKHG5, MS4A1, HOXC6, LOC100130171, LOC100130071, CACNG3, SYBU, ZNF30, NFATC2IP, MYO15B, KCNK16, PSMG4, LRRC31, ZNF175, SLC5A10, TBC1D22B, MAN2A2, ELK1, KLHL33,
GPR176, PIWIL2, PLXND1, ZNF133, TBC1D26, LMX1B, NUP50, IGLL1, SEPTIN12, KPLCE, ZFP69, TNNI3K, FAM234A, ZNF540, CFAP57, QSOX1, PILRB, RBM24, SCFD2, MAN1B1, NTMT2, TXNDC16, ZFYVE9, DERL1, FLJ16124,
KRTAP27-1, PRORSD1P, GOLGA6L2, STEAP4, TLR2, BCL2, OR8U9, AMOTL2, MIR137HG, LGI4, LYG1, C20orf203, FAM241A, SPHK2, UBE2O, JMY, PGAP3, DTX2, FAM174B, ZNF862, PRKCG, ZNF436, RAB39A, MST1P2, CLDN16,
GOLGA2P7, SEC31B, MST1, CDC42SE1, ADAMTS17, C1QL3, UMODL1, ZNF415, RDH5, CACNA1C, PRKAB2, TBC1D3F, PSPN, PBX4, INTS3, TBC1D2, ATF7IP, LINS1, ZNF454, CYP4F8, NEURL2, LEP, SLC31A2, ARL9, GPRIN1,
MAMDC4, UBQLN4, PID1, WDR97, SPACA9, LRRC75A, NOP14-AS1, MYO1H, UBR4, LIMD2, GARIN2, TNFAIP2, PMM2, ZNF433, CNTD1, ANKRD20A5P, PPP3R2, LOC100287825, TMC2, AGAP11, LPIN1, ACKR3, AKAP7, DEFB130A, CC2D1B,
LETR1, LOC440934, SELENOO, NMRK2, OR7D2, DUSP29, TAFA2, OR52N5, FABP3, SEC14L4, CCDC78, TAFA1, OR5M3, DBIL5P, METTL1, ITIH4, PRDM10-DT, PLCB2, PES1, TSPAN16, PIM2, PFN3, ANKRD20A7P, GNPTAB, ART4,
ARSB, YPEL1, FKBP8, HMG20A, LOC646670, PRKCZ, SGSM3, PGBD4, ANGPTL8, LOC100131785, GLIS2, DGCR8, TBC1D12, LRRC20, SYT16, FAM219B, SLC30A10, IER3, LOC100129484, NEBL, RPL35, CCR6, LOC100133131, UNKL, C6orf120,
BAAT, ANKRD23, FBXO28, OR52W1, CTC1, OCM2, ABCC12, TECPR1, C6orf141, CYP2D6, C19orf25, KIAA0753, MRTFA, BNIPL, ELMOD3, GGTLC1, PPP1R15A, ENTREP2, BBS12, PKD1, PCBP4, GRHL2, ZNF2, EZHIP, FRA10AC1,
RABEP2, LOC389834, KCTD19, FLCN, PIK3R1, H2BW4P, CPT1B, DMTN, ARMCX6, PPP1R3F, CYP2R1, PLAGL2, DPYD, SEBOX, NOXO1, ASB10, P4HA3, AGO4, LOC220077, SLC25A28, TSPYL5, ZBTB8A, PI4KAP2, SLFNL1, SIK2,
NSUN6, GTPBP3, SNX22, PITPNM2, CHRNE, LEFTY1, LSMEM2, ZNF789, ALDH1L2, BMERB1, NPM2, CYP27B1, AGAP9, FAM222B, SLC67A1-AS, BRF1, NOP56P2, CPNE6, ADAD1, ZNF765, ASB11, PLAC8L1, ZNF365, KLHL36, CCDC85B,
PCED1A, OR8D1, DUSP23, SH3RF3, LOC399900, ENTR1P2, SLC19A4P, SLC8A3, FMN2, ARL16, SOFU1, PTER, APOA4, C2CD4D, EDEM3, ANKRD20A3P, SLC6A16, KIAA0408, ARMCX5, RNF113B, SRRM3, HOXB-AS3, LOC100130093, HCP5B, CLIP4,
SPANXD, SPATA2, CAMK1, CORT, SNHG28, GSTM3, CHRNA10, PFKFB1, KCTD21, PKDREJ, TADA1, ERMARD, PILRA, ZC3H12B, MATN4, FGF8, SEMA4G, APLP1, MICALL2, SLC29A4, AREG, EFL1, TMEM86A, PRCC, NBEAL2,
ATRNL1, OR2W3, STK31, CCDC69, PAX8-AS1, GDA, GPR137, CENPBD1P, UNC119, COL7A1, FAM168B, ATP8A2, IRF2BP1, ZC3H12D, GON4L, ZKSCAN5, F9, MOSMO, DCAF12L1, RANGAP1, CNNM4, SRC, POLR3GL, EXO5, CATSPERB,
NUDT2, NR2F2-AS1, HNF4A, ARMC7, SNORA70, LOC100289350, LOC729683, LORICRIN, OR4M1, RPL13AP3, MMEL1, SLC22A31, FOXH1, ZSCAN5B, F2, ZNF658, MCEMP1, DHX36, SPANXA1, AP4S1, KRT6C, PCARE, GPR21, ETV2, BMS1P4,
L3MBTL1, RAB24, SETD4, PPIEL, PYY2, FHIP2B, ZNF324B, TEX13B, DGCR5, RHOV, YWHAEP5, GUSBP5, ARHGAP8, SERPINA10, DUSP5P1, SEMG1, ENTR1, CCDC51, PHC3, C19orf73, PLAAT5, DIS3L2, METTL2B, MOSPD3, B3GALT1,
HAND1, IGLL3P, ARG1, KLF17, GTF2H4, ZFP2, C2orf69, CCL27, BEST4, TUBGCP6, PDIA2, FER1L4, ZNF33B, KDM2B, KLHDC2, ZNF517, ZNF500, MYBPHL, S100P, LRRC73, FCF1, BATF3, VSIG8, AP1G2, KIAA0930,
SLC35G5, GDF9, CATSPER2, GNPNAT1, FAM78B, RHOT2, DNHD1, CYP21A2, ACTN2, SAMD15, MEOX2, TOX3, ZNF283, KISS1R, PAXIP1-DT, JMJD7-PLA2G4B, THEMIS, GALNT15, REG3G, CNRIP1, CMYA5, PIWIL4, TAS2R9, SRF, PDE4DIP,
HSF4, CNBD2, ODF1, AP2S1, GDPD3, SV2A, CDH10, HTR3D, SLC27A3, ZNF596, LOC151174, DYDC1, CACFD1, JAKMIP2, EIF4A2, MARCHF4, CLK2P1, ZNF215, ARID1B, SRPK3, SLC26A6, RRN3P2, FCHO2, OR3A3, ADGRB3,
LINC00304, NTNG2, KLHL26, NOTUM, KYNU, ALDH3B1, LOC100288893, AQP7, ZNF527, EFCAB3, GRIP1, MET, BCL2L1, P2RY11, LOC100131315, TRIM46, P3H3, CELSR3, FAM201B, LINC01011, ZNF34, ATXN7L1, PXYLP1, CD163L1, PPP2R3A,
PRDM15, SPIN2B, TSTD1, CDH24, LOC613038, CHRM1, EGLN2, TRAK1, LRRC8B, GUCY2C, PHYHIP, NMUR1, GRM1, RASGEF1C, ZNF558, ANKRD36C, LRFN1, LOC728175, TBC1D28, F8, PI4KA, GNG8, WEE2-AS1, SOX15, OPN1SW,
CSKMT, ZDHHC21, RAMP2, PKD1L2, FLJ40288, ZFP41, SH2D4A, MAP3K12, LINC-PINT, CADM3, SPIN3, EIF1B, KRT35, LINC00942, CARD14, PEX6, ABL2, TNNC2, FAM220A, PRAM1, ANKRD20A11P, HELQ, PPP1R11, TCEAL1, RBP5,
SNHG17, GFOD1, AKAP11, RASL11B, CSRNP2, OR2K2, CIMAP1A, ARRB2, NCDN, PRH2, REPS2, TTLL2, PNMT, SLCO3A1, PISD, MR1, ARPP21, ACTL10, TMEM268, RBM38, AHRR, MST1R, LINC00938, PRSS50, HOXB9,
C16orf78, PCSK2, ZNF70, GFOD2, SPDYA, FST, BDKRB1, RGS9BP, STAG3L4, VARS2, FAM120A2P, ERVMER34-1, LINC01260, CYB5D1, DGKQ, LGALS8, OR8D4, ZNF575, RBM42, CAPN10, CHSY3, ARFIP2, PRPF6, ZNF775, GAST,
SLCO1B1, ECT2L, AQP10, GID4, DNMT3L, DDX46, CYP2W1, GREM2, FHIP1B, PNLIP, ENDOV, ZBTB12, SLC22A13, NOTCH3, LINC00242, MAFG-AS1, TMEM242, COL23A1, ZNF248, FBF1, NPR2, ANKRD20A8P, CR2, RAP2B, LEPR,
KLHL4, KRTAP8-1, MTMR12, ATF6B, TTLL7, POP7, ZNRF2P1, DDN, ADORA1, SPMIP8, PGLYRP4, CCK, CASP12, OR5H6, LHFPL7, LOC100132249, MIEF2, PCDH10, SGMS1, ASCL2, CES5A, ATG16L1, BAALC-AS2, PNMA8B, USP46-DT,
PELO, CACNB3, KLHL35, ORMDL1, CATSPERQ, LOC400590, CILK1, SYN2, LY6D, GPR153, GATA5, OPN1LW, NPIPB15, SNX18, TRIM7, ARHGAP23, ADGRG3, TRIM72, ZNF793, ANKRD20A13P, C14orf93, BICDL2, LOC100132147, CDR2L, FLJ23867,
LAYN, BACE1, NOCT, CFAP263, SBF1P1, TCOF1, PFDN4, A1BG, AGAP4, LYRM7, LOC441666, C1orf35, RPL31P11, GRIP2, OSTN, SENP1, TAS2R40, PAK1, SLC35F6, TIGD1, SUN3, MAP7D1, ANKRD19P, CCDC171, ANKMY1,
CMTR1, GGT7, WWC1, COX7A1, MCAT, PAH, PRAMEF12, FCHO1, KALRN, LOC644762, GPR157, TMEM239, OSCAR, AGBL3, LSM10, CGB2, URGCP, LRFN2, ORC4, ATP2B3, ZNF706, PPY, ARPC4, SGK1, SBNO2,
CDKL1, LRRC26, ANKRD20A9P, HOMER1, GRINA, CES4A, PIGG, CA5BP1, KHDC3L, PPIL2, SYN1, ZNF446, SUPT5H, ZGLP1, ZNF14, UCK1, MS4A2, ELP3, HAPLN2, BBC3, ZXDA, MZF1, NLE1, OVCH1, SPIN2A,
HPS6, MPZL2, FMNL1, KRT17, ERO1B, ARMC5, KGD4, MMP23A, KLLN, LOC100128775, SLC10A3

Low expression (733):
LMCD1, SACK1D, RGS5, ARAP1, CDK2AP1, MFAP2, PLEKHG1, LTA4H, CENPK, GPX8, LIMS1, TDRP, CLIC5, KIF23, SKA1, LAPTM4B, VSIG10, FSTL1, DNAJC13, MTFR2, CCDC150, DNAJB11, MRPL45P2, PGPEP1, RAP2C,
C19orf38, TGIF2, DDX60L, ABHD3, OR2A9P, PRCP, SMO, ARHGAP29, IRF2BP2, TRIM21, ADGRL4, CRYBG1, EMP3, LRP4, PRC1, ACADM, CKAP2, PRKD2, TBC1D5, RCAN3, RHOA, MXRA8, ATG10, TTC12, ASAP3,
GYG2, CCDC127, MGC16275, MYCT1, ACAD11, MOB3C, TTYH2, EXO1, IQGAP2, ABCC4, ERCC6L, PYGO1, MSN, RFWD3, PROX1, CD99, RASD1, TAP1, SLC25A20, BAG3, LTBP1, KRT17P5, ARSD, TMBIM6, NSRP1,
RRBP1, ANXA11, SMIM12, CLIC1, GLI3, SMAD9, CYYR1, CELF2, SALL2, ALDH9A1, ERP44, PRMT2IP, PARP9, RARRES2, COL4A6, HIGD2A, CDT1, SURF4, PCOLCE, MXRA5, SLC13A1, FANCC, USP12, ADORA2B, TCL1B,
CASP7, WDFY3-AS2, FAM114A1, MORC4, CTSH, CKAP2L, GIMAP1, CDC20, ASF1B, GLTP, LITAF, TEAD1, TTR, AKAP12, IL6ST, PARVA, NEUROD4, CASC2, PLEKHO2, MAT2B, SGSH, KIFBP, LOC442293, EPM2A, SSH3,
DTL, GNG12, CMTM6, GCSH, GOSR1, ZEB1, AMPD3, POLE2, MKI67, ISCU, OFD1, GTF2H2B, PDCL3, SMC5, WDR62, ACAA2, SNX31, MME, KIF20A, CCNA2, KCTD9, RNF115, GPATCH2, CYS1, EPHX2,
PARD3, SHCBP1, FLJ37201, NAE1, PRTG, EXTL2, KNG1, NID2, ALDH18A1, ETFBKMT, GINS4, CMC1, HSPB2, TIMP1, SELENOP, IFT88, CAST, ASB1, YAP1, BOC, ARHGAP12, FANK1, NUP37, LILRB2, RGS3,
STEAP3, ZBED3, ERAP2, G3BP1, TIMP3, IFT56, PLS1, RRM2, NCAPH, MYCBP, SOX21, MKS1, ZIC2, SCAF11, DDC, AGPAT5, TICAM1, DHFR, BTG3, DDIAS, DNASE1L3, SCARF1, PGM5-AS1, H2AZ2, FBXL7,
TMEM230, MFSD1, LRIG3, ACOX2, SDC4, PLIN2, HHEX, GIMAP7, CACHD1, TONSL, ABHD1, MXD3, HMMR, PTBP1, MIR924HG, HSD17B14, MEIS3P1, SEPTIN2, DSG1, PLEKHB1, PDK3, GP1BA, SPC24, AKIRIN1, TRIM41,
DMKN, PHF19, LAMA4, ATP6V1G3, SLC25A35, PDLIM2, NUDT9, TRIM56, COL3A1, HSPA12B, ANP32B, FOXF2, ENOSF1, BNC2, DECR1, LOXL2, ROBO4, ATRAID, SLC12A7, OSTC, DCXR, IKBIP, PDLIM4, RELL1, MLEC,
HELZ, GLUD1, NCAPD3, RHOQ, MACROH2A1, COL11A1, POFUT3, RSPO4, OTOS, DTX3L, RGP1, PTGR1, ALDH6A1, MAK, TMEM182, NCF2, CKS1B, EGFL6, RIPK1, TMEM220, MYOZ3, MAD2L1, PAPSS2, PF4, BCL6B,
OSTCP2, LATS2, EIF5B, SDCBP, SMOC1, RAD51AP1, CCDC198, MFN2, SKA3, PLTP, KCNJ13, FN1, C4orf36, BMPR1B, MOXD1, ZIC3, AASS, KRT5, CDC45, RMI2, MAPDA, SBSN, BPI, MIB1, CDC14C,
OR7E24, SGO1, USP45, HSDL2, ZNF615, CTBP2P5, OR2A20P, PTP4A2, NMD3, CENPM, TSTD3P, CFI, MYOF, PEG3, PCNA, ELOVL1, ZFAND4, TK1, RPN1, CD34, CRADD, POMT2, LYPD1, RDX, UBE4B,
RAB27A, CCNB1, MKNK1, MICB, ADA, ADGRA2, PLAAT2, CIBAR2, LPCAT3, ITGB1, SKIC8, SIRPG, UBE2CP4, FAM43A, FBP2, CANT1, RSPH3, TSPAN33, SPMIP4, HUNK, PEMT, IL13RA1, PDLIM1, ADAM10, GEM,
FGD5, KIF4A, KRTDAP, H3C8, STON1-GTF2A1L, IL3RA, CLCN5, RILPL2, HPSE, SLC26A2, FANCI, AXL, TCF7L1, E2F1, CERKL, COPB2, NDC80, CDC14B, CENPF, IKZF1, KCTD20, ZNF219, RAD51, ELF1, CKS1BP6,
FKBP10, GTF2A2, PLSCR1, NEMP1, HTATSF1, ID4, SMAD5, STRIP2, PHYHD1, HEG1, MND1, SLC25A13, MMUT, KLF15, MDFIC, RCN2, STON1, RAB42, RND2, CEBPG, SMAD3, ARL6IP6, ANKRD31, NTPCR, RAD51B,
IL20RB, ZFP42, MAMDC2, KPNB1, HSD17B4, VEGFC, SIDT1, GATA6, CAPS, TRIM47, SSBP1, WNT5A, C1RL, RBM41, ACTN1, RBM17, S100A16, ORAI3, RPA3, ZC3H7A, PSKH1, NDE1, FUT7, NOAZFP, DCDC1,
AGO2, IRX5, RWDD1, SLC38A3, SLC44A3, JKAMP, FAHD2A, GSTZ1, HNRNPA3, GSTM5, SH3TC2, ZNF516, NOD1, GIMAP6, TTC19, DHRSX, PMP22, TFPI2, NOTCH2, NAGA, HEYL, BIRC5, OR7E156P, LAMA3, SLC2A12,
FLVCR1-DT, WWP2, SALL3, FAM167A, LOC100133315, BTBD17, ERCC6L2, HEPACAM2, DENND1A, WIPF1, PLK1, VNN1, GMNN, CEP55, SMARCA5, TST, CLEC1B, CD63, MTMR10, C3orf36, SPX, MANSC4, RFNG, OTUD3, FBXO5,
GNGT2, EOMES, RASSF8, SWAP70, LBX1-AS1, MRPL47, GFAP, EIF2AK2, MVB12B, H1-5, SPOPL, ALOX5AP, SYCE3, CHST9, FBLN7, TNS3, KCTD9P6, C1orf220, C20orf202, CHMP3, TCEANC2, HLA-C, KIF2C, SNAP23, AR,
TSPAN19, CUL4B, ALG8, LZIC, TGM6, FAM120A, JUN, ABHD15, HLA-J, FZD6, MRPL51, CBX5, CCDC88C, FXYD5, CAVIN1, NHERF1, POC5, UACA, LRIG1, ZW10, PHF11, SLC35E4, ITM2A, SULT1E1, CEP152,
SAXO6, SEC14L2, FOLH1, LRRC23, LIFR, NET1, ATL3, OBSL1, KIAA1671, TSPYL6, BRIP1, ITGA4, NUSAP1, LOC729305, PARP12, RPA1, GSTM4, TTC29, C10orf105, BLZF1, HUWE1, GPR50-AS1, LXN, HMGB2, SMAGP,
CDC14A, PKN3, PLIN3, MAPK1IP1L, LACTB, DDX60, ACRBP, ZSWIM7, IFITM2, TRIP6, GINS3, GATC, FHAD1, SEC61B, OR7E36P, SAPCD2, PIK3C2A, SNX33, SNX8, WFIKKN2, SLFN5, APOA5, EZR, FBH1, AAMDC,
DNAI1, SLC67A2, ROR2, CDCA8, PRDM13, RUNX2, STON2, EMP2, RFXANK, CCL5, LAMP5, LIMA1, OAS2, RNF166, LFNG, ERMAP, RAB13, HLA-E, DIPK2B, SMCO4, CD48, CYP39A1, EPB41L5, DIAPH3, STK17B,
PSME1, GJC3, FGGY, NRG1, STEAP2, PRND, TIMELESS, COX4I1, PROS1, CCDC80, CXXC5, PLCE1, GGCT, ANP32E, S100PBP, PRL, DDR2, OR51A7, RAB40A, DPEP1, SPATA24, LEUTX, LRRC37A4P, COL4A5, ECM2,
TPTE2P3, WDR49, PDGFRB, MROH5, GTF3C6, CASQ1, ELAVL1, MSRB3, PPIL4, TAF15, PRELID3B, PLPP3, CFAP300, SSR1, WASL, CALD1, TNFRSF12A, E2F3, DPH6, TBC1D1, PARP4, LRP2, PRSS35, FLT1, ARHGAP19,
CRABP2, SMAD6, ZC2HC1C, TTLL4, LOC81691, CCNY, LOXHD1, AEBP1, ADAM30, BRCA1, PDHB, ITGA7, LINC00442, RAET1E, COLEC12, CENPN, ENG, ZIC5, CCDC190, LINC01096, CYP4V2, PLCB4, MSI2, MRPL42, ASPM,
ACTR8, RAB8A, OCSTAMP, CASR, NAPSB, CENPE, EFEMP2, CEP112, SGCB, HMG20B, ARSL, CA8, RRAS, PKP4, ASMT, H2AX, ANP32CP, TLCD2, CDH23, TRIM34, C19orf18, CHD1L, PRXL2C, GMPR, STOM,
SAT1, RIDA, EFNA4, LINC00305, AMDHD1, ZNF18, DLD, SCYL2, LIN54, MLN, PMEPA1, PON2, DUOX1, GTSE1, FBN2, CDV3, TREM1, MRPS9, SEMA5A, MAPK12, NKAIN4, FKBP14, KCTD3, ENAH, SKIC3,
CA4, CHD7, SPARC, MINDY4, TMEM176A, ADGRF5, PDE3B, RAD1
